# histone H3S10 kinase activity

Organism: Candida albicans SC5314
Source: Gene Ontology annotations
Aspect: molecular function
Evidence codes: IEA electronic annotation

Catalysis of the reaction: histone H3-serine (position 10) + ATP = histone H3-phosphoserine (position 10) + ADP. This reaction is the addition of a phosphate group to the serine residue at position 10 of histone H3.

Genes annotated directly (1):
- IPL1 (aurora kinase): enables, IEA

Identifier: GO:0035175
Synonyms: histone kinase activity (H3-S10 specific); histone serine kinase activity (H3-S10 specific); histone-serine kinase activity (H3-S10 specific)
Parent terms: is a protein serine/threonine kinase activity; is a histone H3 kinase activity
